Organism: Mus musculus
Source: Mouse Genome Informatics, Mammalian Phenotype annotations of single-gene genotypes

Genes whose perturbation gives this phenotype (1):
- Kit (Kit proto-oncogene receptor tyrosine kinase): Kit<W>/Kit<W-v> PMID:7000343

Further genes annotated to more specific terms (5):
- Kitl (kit ligand)
- Tgfb1 (transforming growth factor, beta 1)
- Plg (plasminogen)
- Cyld (CYLD lysine 63 deubiquitinase)
- Il6st (interleukin 6 signal transducer)

Phenotype: peptic ulcer
any lesion on the mucosal surface of the portion of the alimentary tract that is exposed to gastric acid, usually in the stomach or the duodenum
Identifier: MP:0003301
Synonyms: gastroduodenal ulcer; marginal ulcer
Parent terms: is a gastrointestinal ulcer
Child terms with annotated genes: duodenal ulcer (1); gastric ulcer (5)
